MRS 1220
Homo sapiens, DSigDB

Evidence: ChEMBL activity

Targets (5):
- CYP1A2 (cytochrome P450 family 1 subfamily A member 2): AC50 199.53 nM
- CYP2C19 (cytochrome P450 family 2 subfamily C member 19): Potency 1584.9 nM; AC50 1584.89 nM
- CYP2C9 (cytochrome P450 family 2 subfamily C member 9): AC50 3162.28 nM; Potency 3162.3 nM
- CYP2D6 (cytochrome P450 family 2 subfamily D member 6 (gene/pseudogene)): AC50 10000.0 nM; Potency 10000.0 nM
- HSD17B10 (hydroxysteroid 17-beta dehydrogenase 10): Potency 3981.1 nM
